Compound: PD218657
Species: Homo sapiens
Database: Probes & Drugs

Targets (6):
- TIMM23 (translocase of inner mitochondrial membrane 23): biochemical pActivity 4.9
- MEN1 (menin 1): biochemical pActivity 4.55
- AMPC: biochemical pActivity 4.7
- TIMM10 (translocase of inner mitochondrial membrane 10): biochemical pActivity 4.84
- PDE5A (phosphodiesterase 5A): biochemical pActivity 5.92
- KMT2A (lysine methyltransferase 2A): biochemical pActivity 4.55
